Compound: DANUSERTIB
Species: Homo sapiens
Database: DGIdb

Targets (5):
- AURKA (aurora kinase A): inhibitor; ChEMBL, GuideToPharmacology, MyCancerGenome, TTD
- AURKC (aurora kinase C): inhibitor; ChEMBL, GuideToPharmacology, MyCancerGenome, TTD
- SLK (STE20 like kinase): inhibitor; GuideToPharmacology
- AURKB (aurora kinase B): inhibitor; ChEMBL, GuideToPharmacology, MyCancerGenome, TALC, TTD
- FLT3 (fms related receptor tyrosine kinase 3): JAX-CKB
